PMC10243915-uxad037 Suppl Supplementary Table s1a.pdf-232-ZNF582 ZNF582
Homo sapiens, Enrichr library Rummagene transcription factors

Study: PMC10243915
Set type: gene sets mined from supplementary tables of open-access papers
Resource: https://rummagene.com/

Genes (28):
- ABCB9 (ATP binding cassette subfamily B member 9)
- RUMY2 (RUMY family member 2)
- RUMY1 (regulator of UNG2 and MKLN1 interacting yippee protein 1)
- PPP1CB (protein phosphatase 1 catalytic subunit beta)
- NUDCD3 (NudC domain containing 3)
- HDAC11 (histone deacetylase 11)
- SLC8A1 (solute carrier family 8 member A1)
- BOLA1 (bolA family member 1)
- PGM2 (phosphoglucomutase 2)
- ITPR1 (inositol 1,4,5-trisphosphate receptor type 1)
- ALDH3A2 (aldehyde dehydrogenase 3 family member A2)
- OR2Z1 (olfactory receptor family 2 subfamily Z member 1)
- CLDND1 (claudin domain containing 1)
- ALCAM (activated leukocyte cell adhesion molecule)
- WBP1 (WW domain binding protein 1)
- ZBTB10 (zinc finger and BTB domain containing 10)
- RUMY3 (RUMY family member 3)
- RUMY4 (RUMY family member 4)
- IGFBP1 (insulin like growth factor binding protein 1)
- MOB3C (MOB kinase activator 3C)
- ANKRD39 (ankyrin repeat domain 39)
- POPDC2 (popeye domain cAMP effector 2)
- TMEM267 (transmembrane protein 267)
- AATF (apoptosis antagonizing transcription factor)
- LTB4R (leukotriene B4 receptor)
- ANXA6 (annexin A6)
- CASP14 (caspase 14)
- LIMK1 (LIM domain kinase 1)
